Relations of Homo sapiens GAGE8 in curated interaction databases, through Pathway Commons

GAGE8 interacts with DDX52 (BioGRID) [PMID 33961781]; DIDO1 (BioGRID) [PMID 33961781]; DPP9 (BioGRID) [PMID 33961781]; EHMT1 (BioGRID) [PMID 33961781]; EHMT2 (BioGRID) [PMID 33961781]; ESCO2 (BioGRID) [PMID 33961781]; ESF1 (BioGRID) [PMID 33961781]; EXOC3L2 (BioGRID) [PMID 32296183]; GAGE1 (BioGRID) [PMID 33961781]; GAGE12F (BioGRID) [PMID 33961781]; GAGE12G (BioGRID) [PMID 33961781]; GAGE12I (BioGRID) [PMID 33961781]; GAGE7 (BioGRID) [PMID 33961781]; GMCL1 (IntAct/BioGRID) [PMID 25416956, 32296183, 33961781]; GMCL2 (IntAct/BioGRID) [PMID 16189514, 25416956]; GTF2F2 (BioGRID) [PMID 33961781]; GTPBP4 (BioGRID) [PMID 33961781]; HABP4 (BioGRID) [PMID 33961781]; KCTD6 (BioGRID) [PMID 33961781]; LENG1 (BioGRID) [PMID 33961781]; LSG1 (BioGRID) [PMID 33961781]; LSM14A (BioGRID) [PMID 33961781]; MAP9 (BioGRID) [PMID 33961781]; NSRP1 (BioGRID) [PMID 33961781]; PIH1D1 (BioGRID) [PMID 28515276].
GAGE8 interacts with PLEKHF2 (BioGRID) [PMID 32296183]; PPIB (BioGRID) [PMID 30021884]; PRPF38A (BioGRID) [PMID 33961781]; PRRC2A (BioGRID) [PMID 33961781]; PSMB5 (BioGRID) [PMID 32296183]; SPATS2 (BioGRID) [PMID 33961781]; TJP2 (BioGRID) [PMID 33961781]; TOP3B (BioGRID) [PMID 33961781]; USP36 (BioGRID) [PMID 33961781]; UTP11 (BioGRID) [PMID 33961781]; WDR46 (BioGRID) [PMID 33961781]; WIZ (BioGRID) [PMID 33961781]; ZC3H13 (BioGRID) [PMID 33961781]; ZC3H4 (BioGRID) [PMID 33961781]; ZNF644 (BioGRID) [PMID 33961781]; ZNHIT3 (BioGRID) [PMID 33961781].